# GOBP_ALCOHOL_CATABOLIC_PROCESS

Organism: Mus musculus
Source: MSigDB 2026.2.Mm, GO biological process

alcohol catabolic process

Members (44):
- Acss1 (acyl-CoA synthetase short-chain family member 1)
- Acss2 (acyl-CoA synthetase short-chain family member 2)
- Adh1 (alcohol dehydrogenase 1 (class I))
- Adh5 (alcohol dehydrogenase 5 (class III), chi polypeptide)
- Adh7 (alcohol dehydrogenase 7 (class IV), mu or sigma polypeptide)
- Akr1d1 (aldo-keto reductase family 1, member D1)
- Aldh1a7 (aldehyde dehydrogenase family 1, subfamily A7)
- Aldh1b1 (aldehyde dehydrogenase 1 family, member B1)
- Aldh2 (aldehyde dehydrogenase 2, mitochondrial)
- Aldh3b1 (aldehyde dehydrogenase 3 family, member B1)
- Aldh3b2 (aldehyde dehydrogenase 3 family, member B2)
- Apoe (apolipoprotein E)
- Cyp27a1 (cytochrome P450, family 27, subfamily a, polypeptide 1)
- Cyp39a1 (cytochrome P450, family 39, subfamily a, polypeptide 1)
- Cyp46a1 (cytochrome P450, family 46, subfamily a, polypeptide 1)
- Cyp7a1 (cytochrome P450, family 7, subfamily a, polypeptide 1)
- Gk (glycerol kinase)
- Gk2 (glycerol kinase 2)
- Gk5 (glycerol kinase 5)
- Gpd2 (glycerol phosphate dehydrogenase 2, mitochondrial)
- Hao1 (hydroxyacid oxidase 1, liver)
- Hsd3b7 (hydroxy-delta-5-steroid dehydrogenase, 3 beta- and steroid delta-isomerase 7)
- Miox (myo-inositol oxygenase)
- Ntsr1 (neurotensin receptor 1)
- Nudt10 (nudix hydrolase 10)
- Nudt11 (nudix hydrolase 11)
- Nudt3 (nudix hydrolase 3)
- Nudt4 (nudix hydrolase 4)
- Pten (phosphatase and tensin homolog)
- Scarb1 (scavenger receptor class B, member 1)
- Sord (sorbitol dehydrogenase)
- Srd5a3 (steroid 5 alpha-reductase 3)
- Sult1b1 (sulfotransferase family 1B, member 1)
- Sult1e1 (sulfotransferase family 1E, member 1)
- Sult2a1 (sulfotransferase family 2A, dehydroepiandrosterone (DHEA)-preferring, member 1)
- Sult2a2 (sulfotransferase family 2A, dehydroepiandrosterone (DHEA)-preferring, member 2)
- Sult2a3 (sulfotransferase family 2A, dehydroepiandrosterone (DHEA)-preferring, member 3)
- Sult2a4 (sulfotransferase family 2A, dehydroepiandrosterone (DHEA)-preferring, member 4)
- Sult2a5 (sulfotransferase family 2A, dehydroepiandrosterone (DHEA)-preferring, member 5)
- Sult2a6 (sulfotransferase family 2A, dehydroepiandrosterone (DHEA)-preferring, member 6)
- Sult2a7 (sulfotransferase family 2A, dehydroepiandrosterone (DHEA)-preferring, member 7)
- Sult2a8 (sulfotransferase family 2A, dehydroepiandrosterone (DHEA)-preferring, member 8)
- Synj2 (synaptojanin 2)
- Tkfc (triokinase, FMN cyclase)

Exact source: GO:0046164
